# CREB1

Organism: Homo sapiens
Source: miEAA, NPInter precursor

microRNAs (2):
- hsa-mir-181c
- hsa-mir-181d
